# Hnf1b (HNF1 homeobox B)

Organism: Mus musculus
Source: ChIP-Atlas target genes
Method: ChIP-seq peaks within 1 kb of the transcription start site, averaged over public experiments; at most 1,000 genes are listed

Genes ranked by mean peak score (1000):
Rassf7, Akr1c13, Akr1c12, Sgk2, Plekhg3, Gpr39, Zmynd8, Prrg2, Nosip, Vkorc1, Ablim1, Pigu, Tle4, Akr1c19, Elf3, Arfgap2, Prr13, Pcbd1, Arhgap24, Mia2, Cdh16, Coa3, Clcf1, Pde4c, Poli,
Eva1b, Angptl8, Slc6a19, Nr2f6, Dnaaf9, Tnks2, Capn5, Gsta13, Prrt1b, Golt1a, Zfp871, Cct8, Ddx19b, Kcnj16, Cep55, Hoxa10, Scel, Casp8, Tmt1a, Hgfac, C4bp, Tmem229b, Hoga1, Klhdc7a, Pgap3,
Ctso, Pkhd1, Dcaf11, Gatad2b, Yme1l1, Mastl, Elf1, Cdc42ep4, Usp53, Sptssb, Prickle1, Wbp4, Map2k6, Scpep1, Slc44a4, 2900026A02Rik, Tlcd1, Nek8, Pak4, Ankrd1, Ccdc198, Plekha6, Sult1c2, Nt5c2, Cflar,
Xpo7, Esd, Kifc3, Zbtb20, Slc16a11, Gm4861, Sh3tc1, Rdm1, Slc4a2, Ngef, Neu2, Palm3, Dlgap5, Cxcl10, Pklr, Foxn2, Lpp, Btbd8, Cnksr3, Snrpc, Asmt, Gramd2b, Gcnt2, Sfta2, Sema4a,
Baiap2l2, Afm, Depdc5, Slc25a4, Naa30, Gnpnat1, Fam20b, Nbeal1, Gsta1, Itm2b, Cep170b, Gtf3c6, Eapp, Sash1, Nr1h4, Kmt2a, Gal3st1, Srsf11, Dhps, Ppp2r5c, Tmbim6, Mtch1, Rab3ip, Rnf40, Cfap119,
Hnf1b, Erln, Tprkb, S100a16, Tex14, Rbpms, Cxcl5, Malrd1, Sipa1l3, Cdhr2, Ypel4, Alyref2, Nat8f1, Gabarapl2, Frk, Abtb1, Emc6, Dstn, Errfi1, Kif12, Zfp1, Ptgfr, Gtpbp1, Fgfr4, Msh5,
Dab2, Poldip3, Ift46, Ptpn13, Pcbp2, Rbm25, Pex7, Cox7a2, Col4a6, Col4a5, Cipc, Tmed6, Taf8, Zbtb39, Polq, Polr1has, Polr1h, Tyw3, Cryz, Trpm3, Timm10, Src, Crb3, Il33, Mettl14,
Dffb, Mat2b, Arl14ep, Mark3, Rint1, Gm5148, Rnf115, Polr3c, Ip6k2, Cnot8, Sri, Mdc1, Xrn1, Dhx8, Ncbp3, Sstr2, Tbxas1, Pnpla7, Mrpl41, Rassf6, Xtbd1, Mrnip, Jrk, Cops4, Dennd6b,
Nek4, Zfp629, Eef1akmt2, Mettl18, BC055324, Tfb2m, Cnst, Myl6b, Zfp41, BC029722, Ercc1, Rps27l, Sphk2, Mvb12b, Ssrp1, P2rx3, Pradc1, Cct7, Lamb1, Pfdn5, Rtn3, Atg101, Smarcd1, Dnajb4, Med6,
Arhgef1, Znfx1, Tax1bp3, Tomm22, Atl2, Clec18a, Tbpl1, Trim41, Stard7, Cacul1, Rad1, Brix1, Uchl5, Ro60, Rpl18, Uqcc3, Mkrn2os, Tgif1, Rpl7l1, Nedd1, Serbp1, Mrpl12, Prrc2a, Ube2z, Spaca7,
Tab1, Sh2b1, Slc6a13, Zcchc4, Anks4b, Oasl1, Rnf216, Cdiptos, Cdipt, Suox, Mical2, Aoc1, Igfbp1, Rpl10, Gosr1, Septin2, Mtmr6, Hdlbp, Prpsap1, Ndufb7, Ttc5, Wdr45, Zkscan8, Zfp142, Bcs1l,
Aebp2, Erf, Stoml2, Med4, Zfp660, Wdr75, Zfp445, Iba57, Ncor2, Sspn, Prickle4, Frs3, Eif3g, Rrp8, Ilk, Adprs, Ddx18, Cwf19l1, Kdm1a, Tmem184c, Gpr161, Carhsp1, Clasp1, Tln1, Creb3,
Hsd17b12, Zscan26, Dtnb, Cops8, Eif1ad, Banf1, Prr15l, Nostrin, Pigo, Gjb4, Tti2, Dnajc7, Rubcn, Fyttd1, Uri1, Mrps2, Psmd6, Ythdf2, Zkscan3, Wfdc15b, Ly6g2, Bfar, Nip7, Cog8, Ylpm1,
Cep104, Zfp768, Mbnl1, Proser1, Nhlrc3, Zkscan5, Agfg1, Hibch, Zfp62, Slc9a1, Mrps33, Ints4, Akr1a1, Samd4, Hif1an, Zscan12, Prkar1b, Got2, Rps3a1, Mrps10, Mdp1, Snrpe, Ttc23, Zfp787, B4galt7,
Ifit3b, Ints1, Fkbp4, Mrpl21, Ighmbp2, Ccser2, Dema1, Mdm4, Cep120, Slc16a7, Rabggta, Srp68, Zscan25, Pla1a, Sipa1l1, Rps6ka3, Eya2, Khsrp, Cops7a, Robo3, Smchd1, Agt, Zfp148, Vasn, Mtmr11,
Trip11, Carmil1, Sumf1, Pcsk9, Polr3a, Zfp398, Zbed3, Rnf7, Prpf18, Kmt2b, Dido1, Prtn3, Vps33b, Ankrd46, Mtf2, Vps4a, Frmd4a, Grcc10, Pofut1, Plagl2, Nadk2, Rpl36, Rpl36a, Park7, Ugt1a1,
Snrpd1, Slc27a1, Stx16, Myh9, Tmem72, Cep78, Ndufab1, Supt7l, Slc4a1ap, Pigh, Sem1, Snx4, Dusp12, Opa1, Gatd3a, Plscr2, Ark2n, Smim8, Septin4, Smtnl2, Scaf8, Saal1, Mxi1, Zfp574, Rps17,
Tcf4, Ruvbl2, Gys1, Zkscan17, Lgals8, Rasal2, Lrrc59, Itprip, Cenpu, Rassf1, Pex12, Ncstn, Copa, Arrdc2, Atp5mc2, Ddx41, Qtman, Kdm3b, Tex261, Megf8, Zfp35, Zfp105, Chpf2, Abcd4, Zfp113,
Pex3, Neurl3, Adat2, Inpp5e, Fis1, Psma2, Mrpl32, Pcx, Cfap221, Ifit3, Pabpc4, Dnajc11, Nle1, Thg1l, Aars2, Gpr137b, Sephs2, Paqr9, Mapk8, Slc33a1, Usp43, Zfp422, Rps20, Sh3gl1, Nck2,
Kansl3, Garem1, Slco5a1, Gga1, Rab11fip3, Bola3, Ndufs7, Rassf8, Ssbp2, Cpsf1, Scoc, Tox4, Rab2b, Ammecr1l, Surf6, Dpp4, Setd1b, Atp6v0a4, Eps15, Arpc3, Zbtb6, B3gnt2, Veph1, Cntd1, Cobll1,
Rcan2, Cops9, Ube2f, Cfap20, Pcnp, Fam3c, Rpap3, Tbc1d12, Ndufv2, Nop10, Nsfl1c, Slc3a1, Slc23a1, Nsmce4a, Akr1c20, Slc35b2, Rps29, Slc37a4, Fxyd2, Fbxl22, Spata33, Chmp1a, Dzip1l, Slc6a20a, Slc35a1,
Lrrc47, Txnl4b, Dhx38, Frat1, Reep6, Pcsk4, Brd7, Commd5, Hars2, Hars1, Endod1, Calml4, Thoc1, Rwdd2a, Pgm3, Gtpbp4, Rps9, Rbm17, Ints10, Chct1, Tcaf1, Cyth1, Txndc9, Shisal1, Eif5b,
Polr2c, Cd82, Vta1, Zfp202, Uchl4, Rbm45, Sf3a3, Tut1, Gm13285, Myo1c, Ncam1, Gm13290, Gm13289, Hddc3, Actr6, Wwox, Elac1, Mvk, Mmab, Rab11fip5, Cd109, Eif2s1, Dynll1, Atp6v1d, Olah,
Zfp791, Egr1, Gga2, Def8, Csnk2a2, Nf1, Guk1, Cltc, Zfp521, Prkaa2, Ddb1, 4930524B15Rik, Fzd5, Mlf2, Clns1a, Lims1, Arhgap32, Phldb1, Tmem259, Lix1l, Cox6b1, Sdr42e1, Rbbp8nl, Dtwd2, Rpl5,
Arl6ip5, Pdha1, Pgap1, Gpatch4, Slc25a48, Rreb1, Glyctk, Flot2, Tbx2, Ddx46, Aftph, Sys1, Prss23, Stx7, Hnrnpf, Erc1, Chmp7, Kctd5, Tmem216, Slc30a6, Tbce, Faf1, Trrap, Zfp3, Usp16,
Ndufaf3, Rab12, Slc25a45, Esr1, Tchp, Nvl, R3hcc1, Slc5a1, Rsf1, Aamdc, Slc61a1, Exosc6, Pdss1, Zc3h10, Umod, Psmb1, Prodh2, Zkscan4, Ets1, Srpk1, Dusp6, Apc, Sorbs1, Mtg1, Trap1,
Rab18, Rabgap1l, Cuta, Uqcrc2, Them4, Jagn1, Slc35f2, Usp3, Rxylt1, Ap1g1, C1d, Mrpl44, Lmbr1, Psmg3, Rpl32l, Rnf145, Prps1l3, Mipol1, Six4, Ndrg3, Shcbp1, Clmn, Rps14, Med23, Det1,
Dmtn, Abcg2, Ccdc90b, Tram1, Rangap1, Snrnp70, Polr2a, Dapk3, Fzd2, Dnpep, Pck1, Lclat1, Zfp408, Tsen15, Asb6, Hexim2, Cacnb1, Gorasp2, Ifrd2, Tfap2b, Ccdc88a, Nedd4, Fut10, Arhgap28, Jade1,
Zkscan1, Dph7, Mob4, Abcb8, Zscan29, Wdr70, Enpep, Cited2, Nuf2, Mrps18c, Helq, Ccdc88c, Odad1, Zfp746, Cldn19, Nfat5, Yae1d1, Cutal, Bod1l, Snrnp200, C1galt1c1, 1810024B03Rik, Eps8, Deptor, Exoc2,
Amotl2, Zfp395, Wwp1, Rpf1, Chfr, Adrm1, Nrep, Slc7a9, Ptpn14, Rhobtb3, Thap12, Plaur, Plekha7, Scn3a, Cndp2, Atf6, Nxt1, Tsn, Psen1, Zbtb40, Sprr1b, Tmem231, G6pc1, Jmjd1c, Nat10,
Uggt1, Snx29, Gpm6a, Etf1, Lrrfip2, Syn3, Rpl39, Plekha8, Fzd1, Trappc9, Mettl25, Ccdc59, U2surp, Zfp319, Usb1, Esyt2, Tfrc, Loxl2, Chgb, Asb1, Zfp647, Baz1a, Frg2f1, Foxj3, Heca,
Vamp4, Sec31a, Insr, Dpy19l4, Pld3, 2310022A10Rik, Gem, Yap1, Eaf2, Polr2j, Sox11, Setx, Nme1, Hes1, Sesn3, Otud3, Nup93, Hjurp, A730008H23Rik, Prnp, Prn, Hpn, Smarcd2, Rnf186, Rplp1,
Zfp710, Slmap, Enc1, Eci1, Bhlhe40, Pla2g7, Ciz1, Trmt2a, Rpl29, Ranbp1, Osbpl7, Gm13288, Rffl, Hacl1, Btd, Arhgap18, Daam1, Phip, Myof, Scyl3, Cacng2, Chordc1, Rex1bd, Tcte3, Dynlt2a2,
Dynlt2a3, Hnrnpul1, Rprd2, Ago2, Plin3, Mrpl1, Dhx16, Rbms1, Gng11, Gm13287, Ube2j2, Fcgr2b, Dao, Rad54l2, 6820408C15Rik, Mtmr10, Selenot, Rbm48, Pex1, Tmem213, Fh1, Tjp3, Ermard, Tdg, Blcap,
Dcp1a, Zfat, Gsta2, Spata31e2, Magi1, Bcl10, Ift54, St6gal1, Wdr43, Fra10ac1, Rsph3a, Htra2, Socs3, Smim24, Cluh, Dclk1, Mtarc2, Tlk2, Sult1d1, Vps13b, Fcrl1, Tnrc18, Cpn1, Cyp3a13, Slc39a13,
Denr, Meig1, Specc1l, Ist1, Zc3h6, Pars2, Smg1, Ndufaf5, Esf1, Ankrd40, Rgl2, Parp2, Ccdc57, Acy3, Krcc1, Hspe1, Hspd1, Adnp, Stag1, Tbl1xr1, Zfp661, Galnt11, Prr14, Slc17a3, Rnf103,
Ergic2, Abcf2, Wdr25, Wars1, H1f3, Nubp1, Mapk14, Tmem267, Gm13279, Gm13278, Anapc7, Birc6, Gfm1, Ugt1a7c, Trappc2b, Trp53rkb, Srebf2, Ufl1, Tet2, Prkab2, Gm13276, Tomt, Tbck, Lamtor1, Creb5,
Aimp1, Uroc1, Sfxn2, Ccni, Arl3, 2010109A12Rik, Kctd11, Repin1, Serf2, Or10k2, Fnta, H3c6, Tcaf2, Gm13275, Atad2, Lonp1, Catsperd, Nup54, Hes6, Fabp3, Ddx27, Atf3, Capza1, Iqsec3, Ubr4,
Tmem160, Nqo2, Slc17a1, Urod, Hectd3, Fbxo4, Xpnpep3, Trim72, St13, Azin1, Srek1, Mis18bp1, Gtf2i, H2bc13, H2ac13, Narf, Ddx20, Tfeb, Stk39, Serac1, Sardh, Gtf2h5, Cox18, Mcm7, Hoxb4,
Ap4m1, Abca8a, Sdc4, Tmem252, Pde8a, Rbsn, Elob, Ube2n, Zfp623, Spty2d1, Smg8, Tcta, Rhoa, Pfdn4, Fkbp14, Amdhd2, Ppp3ca, Aktip, Mbd2, Ovol1, Ost4, Mrps5, Gpn3, Fam216a, Tnfsf15
